Organism: Homo sapiens
Source: Rat Genome Database disease ontology annotations
Evidence codes: IAGP association of genotype and phenotype

Genes annotated directly (1):
- SNF8 (SNF8 subunit of ESCRT-II): IAGP from ClinVar; IAGP from OMIM

Disease: NEURODEVELOPMENTAL DISORDER PLUS OPTIC ATROPHY
This disease is an autosomal recessive disorder characterized by impaired intellectual development and childhood-onset optic atrophy or ataxia.
Identifier: DOID:9009104
Synonyms: NEDOA
Parent terms: is a optic atrophy; is a Neurodevelopmental Disorders
